Hyper-IgM syndrome type 2
Homo sapiens, Orphanet rare diseases and associated genes

Identifier: ORPHA:101089
Parent terms: is a Rare immune disease with inflammatory bowel disease; is a Hyper-IgM syndrome without susceptibility to opportunistic infections

Associated genes (1):
- AICDA (activation induced cytidine deaminase): disease-causing germline mutation(s), PMID:11007475
